# CST complex

Organism: Homo sapiens
Source: Enrichr library Jensen COMPARTMENTS
Set type: proteins located in a subcellular compartment
Resource: http://compartments.jensenlab.org/

Genes (84):
SELENBP1, PCYT1A, RTEL1-TNFRSF6B, CMAS, CPT1A, HMGA2, RHOT2, SUMF2, DST, GPA33, DEFB103B, ST3GAL1, POT1, TINF2, CLSTN3, CAV2, TXNIP, GLRX, ACYP2, FYN, SALL1, GBGT1, SULT1E1, LGALS7B, AMT,
SALL4, HOXA7, EXO1, TEN1, SLC1A5, TERC, LGALS7, GALC, RPA3, CLSTN2, DNA2, NETO2, CLSTN1, TERT, SIGLEC1, UGT8, STN1, ADSL, CAMP, SERPINA1, STC1, ELANE, MLX, DEFB103A, CDK1,
RPA1, CSTB, SRC, PIF1, TCFL5, HMBOX1, BAG6, PPL, EFS, PRL, CAVIN2, CST3, XYLT2, RHOD, BTC, POLA2, CTH, PHEX, RTEL1, PDPN, TOX, CHGA, CNTNAP1, CSTA, ETHE1,
CEBPZ, GAL3ST1, SPDEF, POLA1, TST, TRIB3, ZNF208, F9, CTC1
